Organism: Rattus norvegicus
Source: Gene Ontology annotations
Aspect: biological process
Evidence codes: IEA electronic annotation; ISO sequence orthology

Genes annotated directly (5):
- Adamts19 (ADAM metallopeptidase with thrombospondin type 1 motif, 19): involved in, IEA; ISO
- Bmpr1a (bone morphogenetic protein receptor type 1A): involved in, IEA; ISO
- Bmpr2 (bone morphogenetic protein receptor type 2): involved in, ISO
- Hey2 (hes-related family bHLH transcription factor with YRPW motif 2): involved in, IEA; ISO
- Tgfbr2 (transforming growth factor, beta receptor 2): involved in, ISO

Further genes annotated to more specific terms (2):
Zfpm2, Zfpm1

GO term: tricuspid valve morphogenesis
The process in which the structure of the tricuspid valve is generated and organized.
Identifier: GO:0003186
Parent terms: is a atrioventricular valve morphogenesis; part of tricuspid valve development
Child terms with annotated genes: tricuspid valve formation (3)
